Organism: Caenorhabditis elegans
Source: Gene Ontology annotations
Aspect: cellular component
Evidence codes: IBA biological aspect of ancestor; IDA direct assay; TAS traceable author statement

Genes annotated directly (5):
- rabr-1 (RAB family): is active in, IBA
- rab-8 (Ras-related protein Rab-8A): is active in, IBA
- lin-10 (Protein lin-10): located in, IDA PMID:10359617
- ida-1 (Receptor-type tyrosine-protein phosphatase-like ida-1): located in, TAS PMID:11086294
- gopc-1 (Golgi-associated PDZ and coiled-coil motif-containing protein): is active in, IBA

Further genes annotated to more specific terms (9):
Y45G5AM.9, clic-1, aps-1, unc-101, apg-1, unc-17, apm-1, chc-1, apb-1

GO term: trans-Golgi network transport vesicle
A vesicle that mediates transport between the trans-Golgi network and other parts of the cell.
Identifier: GO:0030140
Synonyms: TGN transport vesicle; trans-Golgi network constitutive secretory pathway transport vesicle
Parent terms: is a Golgi-associated vesicle; is a transport vesicle; is a clathrin-coated vesicle
Child terms with annotated genes: trans-Golgi network transport vesicle membrane (9)
